Transcription factor: ZSCAN4 (zinc finger and SCAN domain containing 4)
Species: Homo sapiens
Database: ChEA3 tissue library, endocrine glands
Content: genes co-expressed with the factor in samples of this tissue

Co-expressed genes (300):
CLPS, RP11-346D6.4, MEIOB, ST13P18, RP11-50D9.1, AC073900.4, RP11-67P15.1, PSMC1P11, TEX14, ST13P2, STRA8, RP11-726G23.12, CTD-2132H18.5, RPL21P119, SEPTIN10P1, TRIM60P13, KRT18P46, RP1-321E8.5, OTX2, OR2R1P, CCL3L1, NUCKS1P1, SLC25A14P1, RPL31P61, KRT16P3,
RP11-292B8.2, TLK2P1, KRT18P25, ZSCAN5B, AC005255.5, TPTE2P3, APOOP5, KRT18P16, AK4P6, ATF4P3, KRT18P55, WHR1B, GCKR, KRT18P65, KRT18P38, ZNF723, RBM46, XAGE5, THAP8, KLF17, FABP5P11, AC092718.1, RP11-123C21.2, EZHIP, ENO1P1,
CCL3, CCDC121, FRG1GP, ACY3, SMARCAL1, THAP11, RP11-458F8.3, HMGB1P21, CYCSP45, MXRA5Y, CEP63, SPINK2, BIK, MTND5P13, AC138645.2, RP11-1396O13.2, OSBPL5, DAZL, ZC2HC1B, IRX5, ATP6V0A4, RPL17P44, SPANXN1, RPL21P10, CTNNA2,
CLDN18, NUDT18, CLEC14A, LGALS14, RP11-188I24.1, PSMA8, CDHR2, MAGEH1, GAPDHP32, RPL34P1, PAGR1, KHDC3L, MANEAL, SEC11B, TAF12, ZNF735, LARS2, UTF1, AC016712.2, SIM2, ABHD10, RGR, REC8, DRC12, ANP32BP1,
NECAB1, KLHL32, FAM193A, NOP16, CTH, S100PBP, NKAIN3, NDST4, PKD2L2, SLC19A4P, ADGRD2, RP11-77H9.1, UPF3B, NDE1P2, AC006116.27, AL365202.1, SLC18B1, TCEAL5, MUC21, SPATA3, COX7A2L, BLOC1S1, DENND10P1, RP11-365F18.3, VN1R1,
GRIN3B, EHMT2, SHLD2P3, RP11-350G24.2, MTND4P6, RPL7AP64, RP11-543P15.1, OR6K1P, WASH7P, EXOC1, DNAJB5P1, RP11-254G11.1, SPDL1, CEP19, ANKRD18CP, GRB14, FAM120C, GPAT2, MTND4P13, ERVFRD-1, ZMYND10, NFATC2IP, FCRL1, GRIP1, YPEL1,
DNAH12, SNAP91, RPS24P8, DAW1, SHLD2P1, CARD10, FFAR1, IL1RAPL1, ZNF439, PLEKHD1, RP11-151F5.2, FUT6, RPL12P13, ITPRIPL1, GPR21, C19orf38, RP11-566K19.12, RP11-312J18.5, RP1-273G13.1, FOXF1, CNTN5, TEX11, OR13I1P, B3GAT2, PCDHGB6,
CTD-2651B20.5, RP3-403A15.1, RP11-617J18.1, CCL3L3, SLC7A3, CACFD1, RNF168, CPEB3, HOXC6, OOEP, MARCHF8, RNF113B, PLEKHA8P1, ZBED3, PDCD4, TMEM17, USP49, RP5-1056L3.3, CEP164, UTP14A, AC091493.1, RPL23AP15, H2BC1, SEMA4F, AC007325.1,
FDX1P1, DPPA3, DDO, CDX1, KCND1, MYO3B, ANKRD30BP2, AC113404.1, HMGB1P5, SLC52A1, PRSS36, STK33P1, RHEBL1, PLEKHS1, RPL13AP2, LIN28A, VSX2, TUBB8, ANKRD19P, ACADM, AC079834.1, HNF4A, BTBD7P1, IGSF5, SV2C,
ATP8B3, CLVS1, GSTA2, METTL15, EID1, P2RX3, MRPS22, RNF7, AC026271.5, CIMIP2A, BAG1, ADAM5, DDX43, TEKT3, RP11-1016B18.1, ZP1, DDX60, HDDC3, TPH1, SPATA4, SF3A1, NLRP14, TRIM71, SLC25A33, LMOD3,
WDR93, TEX9, ST8SIA1, DEPDC4, TADA2A, ESRRB, ART4, SPATA1, RP11-9J18.1, PPARA, STK31, RP11-333E13.4, STMP1, MACC1, SLC35B4, SUFU, CPM, RP11-44M6.3, PDLIM2, BUB1B, GTF2H3, ANKRD55, WHR1, TIPE3, RPS26P4,
UBTFL11, FAM222B, APOOL, AC005086.2, NOTO, CACNA1D, TBX21, USP9YP3, GPR83, TCL1B, RASSF6, AK9, RP11-64B16.2, ENAM, LRG1, KCNJ2, RAD9A, ZKSCAN1, GPR35, TCL1A, NCALD, LRRC37A7P, USP8, RP11-405L18.4, VRK3
